Organism: Homo sapiens
Source: miEAA, GO Annotations indirect mature

microRNAs (4):
hsa-miR-10a-5p, hsa-miR-296-3p, hsa-miR-34a-5p, hsa-miR-34c-5p

microRNA set: adenylate cyclase inhibitor activity (GO:0010855)
